Organism: Homo sapiens
Source: miEAA, NPInter mature

microRNAs (31):
hsa-miR-1184, hsa-miR-1226-3p, hsa-miR-1269a, hsa-miR-133a-3p, hsa-miR-133b, hsa-miR-134-5p, hsa-miR-1976, hsa-miR-2355-5p, hsa-miR-29a-3p, hsa-miR-29b-2-5p, hsa-miR-29c-3p, hsa-miR-3065-3p, hsa-miR-3118, hsa-miR-3136-5p, hsa-miR-3144-3p, hsa-miR-3184-5p, hsa-miR-342-3p, hsa-miR-4303, hsa-miR-518d-3p, hsa-miR-518e-3p, hsa-miR-518f-3p, hsa-miR-519a-3p, hsa-miR-519b-3p, hsa-miR-519c-3p, hsa-miR-520c-3p,
hsa-miR-522-3p, hsa-miR-523-3p, hsa-miR-526a-5p, hsa-miR-551a, hsa-miR-551b-3p, hsa-miR-642a-5p

microRNA set: ANGPTL4
